Organism: Homo sapiens
Source: miEAA, GO Annotations indirect mature

microRNAs (156):
hsa-miR-101-3p, hsa-miR-106a-5p, hsa-miR-106b-5p, hsa-miR-122-5p, hsa-miR-1234-3p, hsa-miR-1250-3p, hsa-miR-1268a, hsa-miR-1268b, hsa-miR-1285-5p, hsa-miR-1289, hsa-miR-129-5p, hsa-miR-1304-3p, hsa-miR-1304-5p, hsa-miR-133a-3p, hsa-miR-133b, hsa-miR-134-3p, hsa-miR-143-3p, hsa-miR-143-5p, hsa-miR-148a-5p, hsa-miR-150-5p, hsa-miR-153-5p, hsa-miR-17-5p, hsa-miR-186-3p, hsa-miR-1915-3p, hsa-miR-193b-3p,
hsa-miR-1976, hsa-miR-204-5p, hsa-miR-20a-5p, hsa-miR-20b-5p, hsa-miR-211-5p, hsa-miR-2116-3p, hsa-miR-2116-5p, hsa-miR-216a-5p, hsa-miR-22-5p, hsa-miR-2276-3p, hsa-miR-25-5p, hsa-miR-26b-3p, hsa-miR-302a-3p, hsa-miR-302b-3p, hsa-miR-302b-5p, hsa-miR-302c-3p, hsa-miR-302d-3p, hsa-miR-302d-5p, hsa-miR-302e, hsa-miR-3115, hsa-miR-3135b, hsa-miR-3136-3p, hsa-miR-3198, hsa-miR-3199, hsa-miR-3652,
hsa-miR-365a-5p, hsa-miR-365b-5p, hsa-miR-3672, hsa-miR-372-3p, hsa-miR-373-3p, hsa-miR-377-5p, hsa-miR-4273, hsa-miR-4279, hsa-miR-4287, hsa-miR-4294, hsa-miR-4309, hsa-miR-4313, hsa-miR-4430, hsa-miR-4433a-3p, hsa-miR-4485-5p, hsa-miR-4499, hsa-miR-4534, hsa-miR-4537, hsa-miR-455-3p, hsa-miR-4639-3p, hsa-miR-4677-5p, hsa-miR-4685-3p, hsa-miR-4695-3p, hsa-miR-4695-5p, hsa-miR-4708-5p,
hsa-miR-4713-5p, hsa-miR-4722-3p, hsa-miR-4726-3p, hsa-miR-4731-5p, hsa-miR-4740-3p, hsa-miR-4770, hsa-miR-4772-3p, hsa-miR-498-5p, hsa-miR-5001-3p, hsa-miR-5002-5p, hsa-miR-504-3p, hsa-miR-5089-5p, hsa-miR-510-3p, hsa-miR-512-3p, hsa-miR-5187-3p, hsa-miR-5193, hsa-miR-519d-3p, hsa-miR-520a-3p, hsa-miR-520b-3p, hsa-miR-520c-3p, hsa-miR-520d-3p, hsa-miR-520e-3p, hsa-miR-520g-3p, hsa-miR-520h, hsa-miR-526b-3p,
hsa-miR-532-3p, hsa-miR-5571-5p, hsa-miR-5584-3p, hsa-miR-5587-5p, hsa-miR-5589-5p, hsa-miR-5693, hsa-miR-5698, hsa-miR-582-5p, hsa-miR-6086, hsa-miR-6088, hsa-miR-610, hsa-miR-619-5p, hsa-miR-6499-3p, hsa-miR-6506-5p, hsa-miR-6514-5p, hsa-miR-6516-5p, hsa-miR-655-5p, hsa-miR-658, hsa-miR-663b, hsa-miR-665, hsa-miR-6716-5p, hsa-miR-6727-3p, hsa-miR-6736-3p, hsa-miR-6739-3p, hsa-miR-6741-5p,
hsa-miR-6747-3p, hsa-miR-6764-5p, hsa-miR-6778-3p, hsa-miR-6780a-3p, hsa-miR-6787-3p, hsa-miR-6789-3p, hsa-miR-6791-3p, hsa-miR-6794-3p, hsa-miR-6829-3p, hsa-miR-6832-3p, hsa-miR-6840-3p, hsa-miR-6844, hsa-miR-6864-3p, hsa-miR-6881-3p, hsa-miR-6887-3p, hsa-miR-6890-3p, hsa-miR-7107-5p, hsa-miR-7108-5p, hsa-miR-7111-3p, hsa-miR-7114-5p, hsa-miR-7155-3p, hsa-miR-7156-5p, hsa-miR-8052, hsa-miR-8055, hsa-miR-8082,
hsa-miR-873-3p, hsa-miR-877-3p, hsa-miR-9-5p, hsa-miR-92a-3p, hsa-miR-93-5p, hsa-miR-943

microRNA set: cellular response to insulin-like growth factor stimulus (GO:1990314)
